# familial partial lipodystrophy type 2

Organism: Danio rerio
Source: Alliance of Genome Resources disease annotations
Evidence codes: IEA electronic annotation

A familial partial lipodystrophy characterized by autosomal dominant inheritance of loss of subcutaneous fat from the limbs and trunk that has material basis in mutation in the LMNA gene on chromosome 1q21.

Associated genes (4):
- lmnb1 (lamin B1): implicated via orthology, IEA based on LamC (Dme)
- lmnb2 (lamin B2): implicated via orthology, IEA based on LamC (Dme)
- lmnl3 (lamin L3): implicated via orthology, IEA based on LamC (Dme)
- lmna (lamin A): implicated via orthology, IEA based on LMNA (Hsa), LamC (Dme)

Identifier: DOID:0070202
Synonyms: Dunnigan syndrome; familial lipodystrophy of limbs and lower trunk; familial partial lipodystrophy Dunnigan type; FPLD2; partial lipodystrophy, Dunnigan
Parent terms: is a familial partial lipodystrophy; is a autosomal dominant disease; is a Laminopathies
